Organism: Homo sapiens
Source: DSigDB
Evidence: approved drug, ChEMBL activity

Targets (2):
- NFE2L2 (NFE2 like bZIP transcription factor 2): Potency 20596.2 nM
- NPSR1 (neuropeptide S receptor 1): Potency 10000.0 nM

Compound: Proge
